Anas platyrhynchos: curated Gene Ontology annotations
Source: UniProt-GOA
Evidence codes: EXP inferred from experiment; IC inferred by curator; IDA direct assay; IMP mutant phenotype; ISS sequence or structural similarity; TAS traceable author statement

Golgi apparatus (cellular component, GO:0005794)
- DBI (Acyl-CoA-binding protein): located in, ISS

apical part of cell (cellular component, GO:0045177)
- Anapl_16320 (Alpha-1,4 glucan phosphorylase): located in, ISS (part of retinal ganglion cell)
- Anapl_07393 (Orexin receptor type 2): located in, ISS (part of proventriculus; part of mesentery of jejunum; part of ileal epithelium; part of caecum epithelium; part of nerve fiber)

aryl hydrocarbon receptor complex (cellular component, GO:0034751)
- Anapl_09518 (Aryl hydrocarbon receptor nuclear translocator): part of, ISS

axon (cellular component, GO:0030424)
- Anapl_06149 (Neuronal acetylcholine receptor subunit alpha-7): located in, ISS (part of midbrain; part of diencephalic nucleus; part of neuropil)
- Anapl_07982 (G-protein coupled receptors family 1 profile domain-containing protein): located in, ISS
- Anapl_18070 (Neuronal acetylcholine receptor subunit alpha-7): located in, ISS (part of midbrain; part of diencephalic nucleus; part of neuropil)
- Anapl_12731 (G-protein coupled receptors family 1 profile domain-containing protein): located in, ISS

cell body (cellular component, GO:0044297)
- Anapl_07982: located in, ISS
- Anapl_12673 (Actin, gamma-enteric smooth muscle): located in, ISS (part of mesenchymal stem cell)

cell leading edge (cellular component, GO:0031252)
- Anapl_02081 (Cysteine and glycine-rich protein 1): located in, ISS

cytoplasm (cellular component, GO:0005737)
- Anapl_06149: located in, ISS (part of midbrain; part of diencephalic nucleus; part of neuropil)
- duPKCI (HIT domain-containing protein): located in, ISS PMID:11029061
- Anapl_18070: located in, ISS (part of midbrain; part of diencephalic nucleus; part of neuropil)
- CRYAA (Alpha-crystallin A chain): located in, ISS
- Anapl_01061 (superoxide dismutase): located in, ISS (part of pigmented layer of retina; part of outer plexiform layer of retina; part of retinal ganglion cell; part of camera-type eye photoreceptor cell)
- Anapl_12673: located in, ISS (part of mesenchymal stem cell)
- Anapl_01257 (Opsin-5): located in, ISS
- Anapl_07967 (Eukaryotic translation initiation factor 4E): located in, ISS
- Anapl_00734 (Histidine kinase/HSP90-like ATPase domain-containing protein): located in, ISS
- Anapl_07313 (Glucocorticoid receptor): located in, ISS
- RIG-I (RNA helicase): part of, IDA PMID:23916689
- Anapl_07522 (Aquaporin-5): located in, ISS (part of crypt of Lieberkuhn of jejunum)
- Anapl_02800 (Aryl hydrocarbon receptor): located in, ISS
- FTH1 (Ferritin heavy chain): located in, ISS
- Anapl_04403 (Eukaryotic translation initiation factor 2 subunit 1): located in, ISS
- Anapl_02081: located in, ISS
- Anapl_04121 (Tyrosine 3-monooxygenase): located in, ISS (part of adrenal medulla)

cytoskeleton (cellular component, GO:0005856)
- Anapl_00512 (Actin, cytoplasmic 1): located in, ISS
- ACTB (Beta-actin): located in, ISS

cytosol (cellular component, GO:0005829)
- CYC (Cytochrome c): located in, ISS
- Anapl_15377 (Protein S100): located in, ISS (part of gizzard smooth muscle; part of muscle cell; part of skeletal muscle tissue; part of cardiac muscle tissue)

dendrite (cellular component, GO:0030425)
- Anapl_06149: located in, ISS (part of midbrain; part of diencephalic nucleus; part of neuropil)
- Anapl_18070: located in, ISS (part of midbrain; part of diencephalic nucleus; part of neuropil)

dense body (cellular component, GO:0097433)
- Anapl_00512: located in, ISS
- ACTB: located in, ISS

endoplasmic reticulum (cellular component, GO:0005783)
- DBI: located in, ISS

endoplasmic reticulum membrane (cellular component, GO:0005789)
- HSD17B12 (Very-long-chain 3-oxoacyl-CoA reductase): located in, ISS

extracellular matrix (cellular component, GO:0031012)
- Anapl_01289 (Transforming growth factor beta-3 proprotein): located in, ISS
- Anapl_17965 (Transforming growth factor beta-2 proprotein): located in, ISS

extracellular region (cellular component, GO:0005576)
- GH (Somatotropin): located in, ISS
- Anapl_11295 (Somatotropin): located in, ISS
- PRL (Prolactin): located in, ISS
- MSTN (Growth/differentiation factor 8): located in, ISS
- Anapl_12342 (Prolactin): located in, ISS
- IFNU (Interferon upsilon): located in, IC PMID:38564837
- Anapl_17479 (creatine kinase): located in, ISS
- Anapl_10019 (Growth/differentiation factor 8): located in, ISS
- Anapl_17965: located in, ISS
- A3DTN2 (Interleukin-1): located in, ISS

filopodium (cellular component, GO:0030175)
- Anapl_12673: located in, ISS (part of mesenchymal stem cell)

focal adhesion (cellular component, GO:0005925)
- Anapl_00512: located in, ISS
- ACTB: located in, ISS
- Anapl_02081: located in, ISS

lamellipodium (cellular component, GO:0030027)
- Anapl_12673: located in, ISS (part of mesenchymal stem cell)

lysosome (cellular component, GO:0005764)
- FTH1: located in, ISS

membrane (cellular component, GO:0016020)
- Anapl_06236 (Serine/threonine-protein kinase receptor): located in, ISS
- Anapl_07982: located in, ISS
- ATP1A1 (Sodium/potassium-transporting ATPase subunit alpha): located in, ISS
- Anapl_07496 (ZP domain-containing protein): located in, ISS
- CPD (Carboxypeptidase D): located in, IDA PMID:8138993
- Anapl_17867 (TGF-beta receptor type-1): located in, ISS

mitochondrial inner membrane (cellular component, GO:0005743)
- MT-CO2 (Cytochrome c oxidase subunit 2): located in, ISS
- MT-CO3 (Cytochrome c oxidase subunit 3): located in, ISS
- MT-CO1 (Cytochrome c oxidase subunit 1): located in, ISS

myosin filament (cellular component, GO:0032982)
- Anapl_12673: located in, ISS

neuron projection (cellular component, GO:0043005)
- Anapl_07982: located in, ISS

nucleus (cellular component, GO:0005634)
- Anapl_05097 (Actin-related protein 6): located in, ISS
- Anapl_11641 (Estrogen receptor): located in, ISS (part of left ovary; part of germinal epithelium of ovary; part of primordial ovarian follicle; part of granulosa cell layer; part of right ovary)
- duPKCI: located in, ISS PMID:11029061
- CRYAA: located in, ISS
- duWpkci (Wpkci): located in, ISS PMID:11029061
- Anapl_00734: located in, ISS
- Anapl_07313: located in, ISS
- Anapl_02800: located in, ISS
- Anapl_01971 (Ski oncogene): located in, ISS

perikaryon (cellular component, GO:0043204)
- Anapl_06149: located in, ISS (part of midbrain; part of diencephalic nucleus; part of neuropil)
- Anapl_18070: located in, ISS (part of midbrain; part of diencephalic nucleus; part of neuropil)
- Anapl_01257: located in, ISS
- Anapl_12731: located in, ISS

perinuclear region of cytoplasm (cellular component, GO:0048471)
- Anapl_16320: located in, ISS (part of inner nuclear layer of retina)
- Anapl_07967: located in, ISS
- Anapl_07393: located in, ISS (part of proventriculus; part of mesentery of jejunum; part of ileal epithelium; part of caecum epithelium; part of nerve fiber)

photoreceptor outer segment (cellular component, GO:0001750)
- Anapl_01257: located in, ISS

plasma membrane (cellular component, GO:0005886)
- Anapl_00512: located in, ISS
- Anapl_07496: located in, ISS
- ACTB: located in, ISS

proton-transporting ATP synthase complex (cellular component, GO:0045259)
- MT-ATP6 (ATP synthase F(0) complex subunit a): part of, ISS

respiratory chain complex IV (cellular component, GO:0045277)
- MT-CO2: part of, ISS
- MT-CO3: part of, ISS
- MT-CO1: part of, ISS

stress fiber (cellular component, GO:0001725)
- Anapl_02081: located in, ISS

transcription regulator complex (cellular component, GO:0005667)
- Anapl_09518: part of, ISS
- Anapl_01971: part of, ISS

CD4-positive, alpha-beta T cell activation (biological process, GO:0035710)
- IL-18 (Interleukin-18): involved in, ISS

DNA geometric change (biological process, GO:0032392)
- Anapl_09088 (High mobility group protein B2): involved in, ISS

L-arginine biosynthetic process (biological process, GO:0006526)
- ASL2 (Argininosuccinate lyase): involved in, TAS PMID:15320872

absorption of UV light (biological process, GO:0016039)
- Anapl_01257: involved in, ISS

absorption of visible light (biological process, GO:0016038)
- Anapl_07982: involved in, ISS
- Anapl_01257: involved in, ISS
- Anapl_10553 (Rhodopsin): involved in, ISS

activin receptor signaling pathway (biological process, GO:0032924)
- Anapl_17867: involved in, ISS

acute-phase response (biological process, GO:0006953)
- A3DTN2: involved in, ISS

aggressive behavior (biological process, GO:0002118)
- Q1W9P3 (Glucagon / GIP / secretin / VIP family domain-containing protein): involved in, ISS

angiogenesis (biological process, GO:0001525)
- Anpl-IL*08-03 (C-X-C motif chemokine): involved in, ISS (occurs in chorioallantoic membrane)

antibacterial innate immune response (biological process, GO:0140367)
- B0FYP4 (Beta-defensin-like domain-containing protein): involved in, IDA in interaction with taxon 114517 PMID:23243235

antiviral innate immune response (biological process, GO:0140374)
- IFNU: involved in, IMP PMID:38564837

beak formation (biological process, GO:0071730)
- BMP4 (Bone morphogenetic protein 4): involved in, IMP PMID:15353803

beak morphogenesis (biological process, GO:0071729)
- BMP4: involved in, IMP PMID:15353803

cardiac epithelial to mesenchymal transition (biological process, GO:0060317)
- Anapl_06236: involved in, ISS
- Anapl_07496: involved in, ISS
- Anapl_17867: involved in, ISS
- Anapl_17965: involved in, ISS

cardiac muscle cell proliferation (biological process, GO:0060038)
- Anapl_17965: involved in, ISS

cardioblast differentiation (biological process, GO:0010002)
- Anapl_17965: involved in, ISS

cell activation (biological process, GO:0001775)
- Anapl_06236: involved in, ISS

cell migration (biological process, GO:0016477)
- Anapl_07496: involved in, ISS
- Anapl_17965: involved in, ISS

cell morphogenesis (biological process, GO:0000902)
- Anapl_17965: involved in, ISS

cell-cell junction organization (biological process, GO:0045216)
- Anapl_01289: involved in, ISS
- Anapl_17965: involved in, ISS

cellular response to light stimulus (biological process, GO:0071482)
- Anapl_07982: involved in, ISS
- Anapl_12731: involved in, ISS

chemokine production (biological process, GO:0032602)
- A3DTN2: involved in, IMP PMID:17275099

chondrocyte development (biological process, GO:0002063)
- Anapl_07979 (receptor protein serine/threonine kinase): involved in, ISS

collagen fibril organization (biological process, GO:0030199)
- Anapl_17965: involved in, ISS

cortisol secretion (biological process, GO:0043400)
- A3DTN2: involved in, ISS

courtship behavior (biological process, GO:0007619)
- Anapl_04121: involved in, ISS

cytolysis in another organism (biological process, GO:0051715)
- B0FYP4: involved in, IDA in interaction with taxon 114517 PMID:23243235

defense response to Gram-negative bacterium (biological process, GO:0050829)
- BD7 (Beta-defensin-like domain-containing protein): involved in, ISS
- A3FPG7 (Beta-defensin-like domain-containing protein): involved in, ISS

detection of hypoxia (biological process, GO:0070483)
- Anapl_01289: involved in, ISS

drinking behavior (biological process, GO:0042756)
- Q1W9P3: involved in, ISS

embryonic digestive tract development (biological process, GO:0048566)
- Anapl_07496: involved in, ISS
- Anapl_17965: involved in, ISS

embryonic organ development (biological process, GO:0048568)
- Anapl_07496: involved in, ISS

endochondral bone morphogenesis (biological process, GO:0060350)
- Anapl_07979: involved in, ISS

endothelial cell activation (biological process, GO:0042118)
- Anapl_07496: involved in, ISS
- Anapl_17867: involved in, ISS

epithelial cell differentiation (biological process, GO:0030855)
- Anapl_17965: acts upstream of, ISS

epithelial to mesenchymal transition (biological process, GO:0001837)
- Anapl_07496: involved in, ISS
- Anapl_17965: involved in, ISS

extrinsic apoptotic signaling pathway (biological process, GO:0097191)
- Anapl_17965: involved in, ISS

eye development (biological process, GO:0001654)
- Anapl_06236: involved in, ISS
- Anapl_07496: involved in, ISS
- Anapl_17965: involved in, ISS

face morphogenesis (biological process, GO:0060325)
- Anapl_01289: involved in, ISS

fatty acid elongation (biological process, GO:0030497)
- Elovl2 (Elongation of very long chain fatty acids protein 2): involved in, IMP PMID:24919687
- Elovl5 (Elongation of very long chain fatty acids protein 5): involved in, IMP PMID:24919687

female sex differentiation (biological process, GO:0046660)
- duWpkci: involved in, ISS PMID:11029061

glial cell migration (biological process, GO:0008347)
- Anapl_17965: involved in, ISS

grooming behavior (biological process, GO:0007625)
- Anapl_04121: involved in, ISS

heart development (biological process, GO:0007507)
- Anapl_06236: involved in, ISS
- Anapl_07496: involved in, ISS
- Anapl_17867: involved in, ISS
- Anapl_17965: involved in, ISS

heart morphogenesis (biological process, GO:0003007)
- Anapl_07496: involved in, ISS
- Anapl_17965: involved in, ISS

heat generation (biological process, GO:0031649)
- Anapl_08081 (5'-AMP-activated protein kinase catalytic subunit alpha-2): involved in, ISS

intracellular signal transduction (biological process, GO:0035556)
- Anapl_17867: involved in, ISS

kidney development (biological process, GO:0001822)
- Anapl_07496: involved in, ISS

light absorption (biological process, GO:0016037)
- Anapl_10553: involved in, ISS

liver development (biological process, GO:0001889)
- Anapl_07496: involved in, ISS

locomotion (biological process, GO:0040011)
- Q1W9P3: involved in, ISS

lung development (biological process, GO:0030324)
- Anapl_06236: involved in, ISS
- Anapl_07496: involved in, ISS

lymphocyte chemotaxis (biological process, GO:0048247)
- Anpl-IL*08-03: involved in, ISS (occurs in chorioallantoic membrane)

mRNA stabilization (biological process, GO:0048255)
- Anapl_11645 (Glucagon / GIP / secretin / VIP family domain-containing protein): involved in, ISS
- VIP (Glucagon / GIP / secretin / VIP family domain-containing protein): involved in, ISS

macrophage activation involved in immune response (biological process, GO:0002281)
- IFNG (Interferon gamma): involved in, TAS PMID:17275099

macrophage chemotaxis (biological process, GO:0048246)
- Anpl-IL*08-03: involved in, ISS (occurs in chorioallantoic membrane)

mesenchymal cell differentiation (biological process, GO:0048762)
- Anapl_06236: involved in, ISS
- Anapl_07496: involved in, ISS
- Anapl_17867: involved in, ISS

mesenchyme migration (biological process, GO:0090131)
- Anapl_12673: involved in, ISS

monocyte chemotaxis (biological process, GO:0002548)
- Anpl-IL*08-03: involved in, ISS (occurs in chorioallantoic membrane)

muscle cell proliferation (biological process, GO:0033002)
- MSTN: involved in, ISS
- Anapl_10019: involved in, ISS

myofibroblast differentiation (biological process, GO:0036446)
- Anpl-IL*08-03: involved in, ISS

negative regulation of apoptotic process (biological process, GO:0043066)
- GH: involved in, ISS
- Anapl_11295: involved in, ISS
- Anapl_04420 (Gremlin-1): involved in, IDA (occurs in interdigital region) PMID:10556075
- Q4VW60 (Leptin): involved in, ISS

negative regulation of appetite (biological process, GO:0032099)
- Anapl_07609 (Glucagon / GIP / secretin / VIP family domain-containing protein): involved in, ISS

negative regulation of cell growth (biological process, GO:0030308)
- Anapl_17965: involved in, ISS

negative regulation of cell population proliferation (biological process, GO:0008285)
- Anapl_01289: involved in, ISS
- Anapl_17965: involved in, ISS

negative regulation of cell-cell adhesion (biological process, GO:0022408)
- Anapl_07496: involved in, ISS

negative regulation of chondrocyte proliferation (biological process, GO:1902731)
- Anapl_07979: involved in, ISS

negative regulation of epithelial cell proliferation (biological process, GO:0050680)
- Anapl_17965: involved in, ISS

negative regulation of ferroptosis (biological process, GO:0110076)
- FTH1: involved in, ISS

negative regulation of fibroblast proliferation (biological process, GO:0048147)
- Anpl-IL*08-03: involved in, ISS

negative regulation of gene expression (biological process, GO:0010629)
- GH: involved in, ISS
- Anapl_11295: involved in, ISS

negative regulation of insulin secretion (biological process, GO:0046676)
- A7LKM7 (Insulin-like domain-containing protein): involved in, ISS
- IGF-I (Insulin-like domain-containing protein): involved in, ISS

negative regulation of macrophage cytokine production (biological process, GO:0010936)
- Anapl_01289: involved in, ISS
- Anapl_17965: involved in, ISS

negative regulation of myoblast proliferation (biological process, GO:2000818)
- MSTN: involved in, ISS
- Anapl_10019: involved in, ISS

negative regulation of satellite cell differentiation (biological process, GO:1902725)
- MSTN: involved in, ISS
- Anapl_10019: involved in, ISS
- Anapl_02124 (Glypican-1): involved in, ISS

negative regulation of skeletal muscle satellite cell proliferation (biological process, GO:1902723)
- MSTN: involved in, ISS
- Anapl_10019: involved in, ISS
- Anapl_02124: involved in, ISS

nervous system development (biological process, GO:0007399)
- Anapl_07496: involved in, ISS

oviduct epithelium development (biological process, GO:0035846)
- GH: involved in, ISS
- Anapl_11295: involved in, ISS

phototransduction, visible light (biological process, GO:0007603)
- Anapl_12731: involved in, ISS

positive regulation of DNA-templated transcription (biological process, GO:0045893)
- Anapl_01289: involved in, ISS
- Anapl_17867: involved in, ISS

positive regulation of SMAD protein signal transduction (biological process, GO:0060391)
- Anapl_17965: involved in, ISS

positive regulation of cardioblast differentiation (biological process, GO:0051891)
- Anapl_17965: involved in, ISS

positive regulation of cartilage development (biological process, GO:0061036)
- Anapl_07979: involved in, ISS

positive regulation of cell adhesion mediated by integrin (biological process, GO:0033630)
- Anapl_17965: involved in, ISS

positive regulation of cell migration (biological process, GO:0030335)
- Anapl_06236: involved in, ISS
- Anapl_07496: involved in, ISS

positive regulation of cell population proliferation (biological process, GO:0008284)
- Anapl_01289: involved in, ISS
- Anapl_17965: involved in, ISS

positive regulation of collagen biosynthetic process (biological process, GO:0032967)
- Anapl_01289: involved in, ISS

positive regulation of endothelial cell proliferation (biological process, GO:0001938)
- Anapl_17867: involved in, ISS

positive regulation of epithelial cell migration (biological process, GO:0010634)
- Anapl_17965: involved in, ISS

positive regulation of epithelial to mesenchymal transition (biological process, GO:0010718)
- Anapl_01289: involved in, ISS
- Anapl_06236: involved in, ISS
- Anapl_17965: involved in, ISS

positive regulation of estradiol secretion (biological process, GO:2000866)
- Q4VW60: involved in, ISS

positive regulation of female gonad development (biological process, GO:2000196)
- Q4VW60: involved in, ISS

positive regulation of gene expression (biological process, GO:0010628)
- GH: involved in, ISS
- Anapl_11295: involved in, ISS
- Anapl_11641: involved in, ISS
- Anapl_07496: involved in, ISS
- Anapl_12673: involved in, ISS (has input UniProtKB:E1C3A6)
- Anpl-IL*08-03: involved in, ISS (has input UniProtKB:F1NJ08; occurs in fibroblast; has input UniProtKB:P08023; occurs in fibroblast)
- Anapl_17867: involved in, ISS

positive regulation of heart contraction (biological process, GO:0045823)
- Anapl_17965: involved in, ISS

positive regulation of hormone secretion (biological process, GO:0046887)
- Q1W9P3: involved in, ISS (occurs in pineal body)

positive regulation of integrin biosynthetic process (biological process, GO:0045726)
- Anapl_17965: acts upstream of, ISS

positive regulation of luteinizing hormone secretion (biological process, GO:0033686)
- Q4VW60: involved in, ISS

positive regulation of lymphocyte proliferation (biological process, GO:0050671)
- IL-18: involved in, ISS

positive regulation of neuron apoptotic process (biological process, GO:0043525)
- Anapl_17965: involved in, ISS

positive regulation of peptide hormone secretion (biological process, GO:0090277)
- A7LKM7: involved in, ISS
- IGF-I: involved in, ISS

positive regulation of phosphatidylinositol 3-kinase/protein kinase B signal transduction (biological process, GO:0051897)
- Anapl_17965: involved in, ISS

positive regulation of progesterone secretion (biological process, GO:2000872)
- Q4VW60: involved in, ISS

positive regulation of protein catabolic process (biological process, GO:0045732)
- A7LKM7: involved in, ISS
- IGF-I: involved in, ISS

positive regulation of protein secretion (biological process, GO:0050714)
- Anapl_17965: involved in, ISS

positive regulation of skeletal muscle satellite cell differentiation (biological process, GO:1902726)
- Anapl_02124: involved in, ISS

positive regulation of skeletal muscle satellite cell proliferation (biological process, GO:1902724)
- Anapl_02124: involved in, ISS

positive regulation of stress-activated MAPK cascade (biological process, GO:0032874)
- Anapl_17965: involved in, ISS

positive regulation of timing of catagen (biological process, GO:0051795)
- Anapl_17965: involved in, ISS

positive regulation of type II interferon production (biological process, GO:0032729)
- IL-18: involved in, ISS

prolactin secretion (biological process, GO:0070459)
- Anapl_11645: involved in, ISS
- VIP: involved in, ISS

proteoglycan biosynthetic process (biological process, GO:0030166)
- Anapl_07979: involved in, ISS

proteolysis (biological process, GO:0006508)
- CPD: involved in, IDA PMID:10506132

proton motive force-driven ATP synthesis (biological process, GO:0015986)
- MT-ATP6: involved in, ISS

proton transmembrane transport (biological process, GO:1902600)
- MT-ATP6: involved in, ISS

regulation of cell population proliferation (biological process, GO:0042127)
- Anapl_17965: involved in, ISS

regulation of epithelial to mesenchymal transition (biological process, GO:0010717)
- Anapl_17867: involved in, ISS

regulation of gene expression (biological process, GO:0010468)
- Anapl_17867: involved in, ISS

regulation of transforming growth factor beta2 production (biological process, GO:0032909)
- Anapl_17965: involved in, ISS

response to acadesine (biological process, GO:1904101)
- Anapl_08081: involved in, ISS

response to antibiotic (biological process, GO:0046677)
- Anapl_00734: involved in, ISS

response to cold (biological process, GO:0009409)
- B2ZP77 (Heat shock protein 70): involved in, ISS
- Anapl_09502 (Heat shock 70 kDa protein): involved in, ISS
- Anapl_04561 (60 kDa heat shock protein, mitochondrial): involved in, ISS
- Anapl_00734: involved in, ISS

response to dexamethasone (biological process, GO:0071548)
- Anapl_10226 (Solute carrier family 2, facilitated glucose transporter member 1): involved in, ISS (occurs in myoblast)

response to growth hormone (biological process, GO:0060416)
- Anapl_13822 (RAC-alpha serine/threonine-protein kinase): involved in, ISS
- Anapl_04297 (Choline O-acetyltransferase): involved in, ISS (occurs in cholinergic neuron; occurs in spinal cord)
- Anapl_04121: involved in, ISS (occurs in brain)

response to heat (biological process, GO:0009408)
- B2ZP77: involved in, ISS
- Anapl_09502: involved in, ISS
- Anapl_00734: involved in, ISS
- Anapl_07313: involved in, ISS

response to hypoxia (biological process, GO:0001666)
- Anapl_01289: involved in, ISS

response to insulin (biological process, GO:0032868)
- Anapl_10226: involved in, ISS (occurs in myoblast)

response to insulin-like growth factor stimulus (biological process, GO:1990418)
- Anapl_13822: involved in, ISS
- A7LKM7: involved in, ISS
- IGF-I: involved in, ISS

response to lipopolysaccharide (biological process, GO:0032496)
- P68494 (Metallothionein): involved in, ISS

response to progesterone (biological process, GO:0032570)
- Anapl_01289: involved in, ISS
- Anapl_17965: involved in, ISS

response to wounding (biological process, GO:0009611)
- Anapl_17965: involved in, ISS

response to xenobiotic stimulus (biological process, GO:0009410)
- Anapl_09518: involved in, ISS
- Anapl_02800: involved in, ISS

salivary gland morphogenesis (biological process, GO:0007435)
- Anapl_01289: involved in, ISS
- Anapl_17965: involved in, ISS

signal transduction (biological process, GO:0007165)
- Anapl_17965: involved in, ISS

signaling (biological process, GO:0023052)
- Anapl_17965: involved in, ISS

skeletal muscle satellite cell migration (biological process, GO:1902766)
- Anapl_02057 (Rho-related GTP-binding protein RhoC): involved in, ISS
- B7U6F0 (RhoA GTPase): involved in, ISS

social behavior (biological process, GO:0035176)
- Q1W9P3: involved in, ISS
- Anapl_04121: involved in, ISS

transforming growth factor beta receptor signaling pathway (biological process, GO:0007179)
- Anapl_01289: involved in, ISS
- Anapl_17867: involved in, ISS
- Anapl_17965: involved in, ISS

vocalization behavior (biological process, GO:0071625)
- Anapl_04121: involved in, ISS

wound healing (biological process, GO:0042060)
- Anpl-IL*08-03: involved in, ISS

wound healing, spreading of cells (biological process, GO:0044319)
- Anapl_02057: involved in, ISS
- B7U6F0: involved in, ISS

11-cis retinal binding (molecular function, GO:0005502)
- Anapl_01257: enables, ISS

DNA binding, bending (molecular function, GO:0008301)
- Anapl_09088: enables, ISS

DNA-binding transcription factor binding (molecular function, GO:0140297)
- Anapl_07967: enables, ISS
- Anapl_01971: enables, ISS

G protein-coupled photoreceptor activity (molecular function, GO:0008020)
- Anapl_01257: enables, ISS
- Anapl_12731: enables, ISS

L-lactate dehydrogenase (NAD+) activity (molecular function, GO:0004459)
- LDHB (L-lactate dehydrogenase B chain): enables, ISS

RNA binding (molecular function, GO:0003723)
- RIG-I: enables, EXP PMID:22000019

acylphosphatase activity (molecular function, GO:0003998)
- ACYP2 (Acylphosphatase-2): enables, ISS

all-trans retinal binding (molecular function, GO:0005503)
- Anapl_01257: enables, ISS

amyloid-beta binding (molecular function, GO:0001540)
- Anapl_17965: enables, ISS

argininosuccinate lyase activity (molecular function, GO:0004056)
- ASL1 (Delta-1 crystallin): NOT enables, TAS PMID:11258884
- ASL2: enables, IDA PMID:11698398; enables, IDA PMID:15320872

calcium ion binding (molecular function, GO:0005509)
- Anapl_15377: enables, ISS

carbon monoxide binding (molecular function, GO:0070025)
- Anapl_01061: enables, ISS

choline O-acetyltransferase activity (molecular function, GO:0004102)
- Anapl_04297: enables, ISS

creatine kinase activity (molecular function, GO:0004111)
- Anapl_17479: enables, ISS

cytochrome-c oxidase activity (molecular function, GO:0004129)
- MT-CO2: enables, ISS
- MT-CO3: enables, ISS
- MT-CO1: enables, ISS

cytokine activity (molecular function, GO:0005125)
- IFNU: enables, IMP (has input UniProtKB:A0AAU7VAE8) PMID:38564837

enzyme binding (molecular function, GO:0019899)
- Anapl_15377: enables, ISS
- Anapl_07967: enables, ISS

estradiol 17-beta-dehydrogenase [NAD(P)+] activity (molecular function, GO:0004303)
- HSD17B12: enables, ISS

eukaryotic initiation factor 4G binding (molecular function, GO:0031370)
- Anapl_07967: enables, ISS

fatty acid elongase activity (molecular function, GO:0009922)
- Elovl2: enables, IMP PMID:24919687
- Elovl5: enables, IMP PMID:24919687

ferroxidase activity (molecular function, GO:0004322)
- FTH1: enables, ISS

four-way junction DNA binding (molecular function, GO:0000400)
- Anapl_09088: enables, ISS

glycosaminoglycan binding (molecular function, GO:0005539)
- Anapl_07496: enables, ISS

identical protein binding (molecular function, GO:0042802)
- Anapl_01289: enables, ISS

metallocarboxypeptidase activity (molecular function, GO:0004181)
- CPD: enables, IDA PMID:9525948

nuclear receptor activity (molecular function, GO:0004879)
- Anapl_02800: enables, ISS

oxygen binding (molecular function, GO:0019825)
- Anapl_01061: enables, ISS

phosphopyruvate hydratase activity (molecular function, GO:0004634)
- ENO1 (Alpha-enolase): enables, ISS

protein domain specific binding (molecular function, GO:0019904)
- Anapl_01971: enables, ISS

protein heterodimerization activity (molecular function, GO:0046982)
- Anapl_09518: enables, ISS

protein homodimerization activity (molecular function, GO:0042803)
- Anapl_15377: enables, ISS
- CRYAB (Alpha-crystallin B chain): enables, ISS
- Anapl_01971: enables, ISS
- Anapl_17965: enables, ISS

proton channel activity (molecular function, GO:0015252)
- MT-ATP6: enables, ISS

receptor ligand activity (molecular function, GO:0048018)
- GH: enables, ISS
- Anapl_11295: enables, ISS

sequence-specific DNA binding (molecular function, GO:0043565)
- Anapl_01971: enables, ISS

signaling receptor binding (molecular function, GO:0005102)
- Anapl_17965: enables, ISS

structural constituent of eye lens (molecular function, GO:0005212)
- ASL1: enables, TAS PMID:11258884
- ASL2: enables, TAS PMID:11698398

transcription corepressor activity (molecular function, GO:0003714)
- Anapl_14543 (Histone deacetylase 3): enables, ISS

transforming growth factor beta binding (molecular function, GO:0050431)
- Anapl_01289: enables, ISS
- Anapl_06236: enables, ISS
- Anapl_07496: enables, ISS
- Anapl_17867: enables, ISS

transforming growth factor beta receptor activity, type I (molecular function, GO:0005025)
- Anapl_17867: enables, ISS

transforming growth factor beta receptor activity, type III (molecular function, GO:0070123)
- Anapl_07496: enables, ISS

transforming growth factor beta receptor binding (molecular function, GO:0005160)
- Anapl_17965: enables, ISS

type I transforming growth factor beta receptor binding (molecular function, GO:0034713)
- Anapl_01289: enables, ISS
- Anapl_06236: enables, ISS

type II transforming growth factor beta receptor binding (molecular function, GO:0005114)
- Anapl_01289: enables, ISS
- Anapl_17965: enables, ISS

type III transforming growth factor beta receptor binding (molecular function, GO:0034714)
- Anapl_01289: enables, ISS
- Anapl_17965: enables, ISS

tyrosine 3-monooxygenase activity (molecular function, GO:0004511)
- Anapl_04121: enables, ISS

very-long-chain 3-oxoacyl-CoA reductase activity (molecular function, GO:0141040)
- HSD17B12: enables, ISS

zinc ion binding (molecular function, GO:0008270)
- P68494: enables, ISS
- CPD: enables, IDA PMID:9525948
